Organism: Mus musculus
Source: Gene Ontology annotations
Aspect: biological process
Evidence codes: IDA direct assay; IMP mutant phenotype; ISO sequence orthology; ISS sequence or structural similarity

Genes annotated directly (49):
- Pbk (PDZ binding kinase): acts upstream of or within, ISO PMID:10779557
- Myo3b (myosin IIIB): acts upstream of or within, IDA PMID:21895655
- Plk1 (polo like kinase 1): acts upstream of or within, IDA PMID:27979967; IMP PMID:27979967
- Mapk1 (mitogen-activated protein kinase 1): acts upstream of or within, IDA PMID:18084034; IMP PMID:18084034; ISO | involved in, ISO
- Dclk3 (doublecortin-like kinase 3): acts upstream of or within, IDA PMID:16684769
- Syk (spleen tyrosine kinase): acts upstream of or within, IDA PMID:23071339
- Pkd1 (polycystin 1, transient receptor potential channel interacting): involved in, IMP PMID:20181743
- Prkaa2 (protein kinase, AMP-activated, alpha 2 catalytic subunit): acts upstream of or within, IMP (has input Bcl2l13) PMID:39580803
- Ikbke (inhibitor of kappaB kinase epsilon): involved in, IDA (has input Traf3ip2) PMID:21822257
- Tnks (tankyrase, TRF1-interacting ankyrin-related ADP-ribose polymerase): acts upstream of or within, ISO PMID:17026964
- Smtnl1 (smoothelin-like 1): acts upstream of or within, IDA (occurs in skeletal musculature) PMID:18310078
- Cdk5 (cyclin dependent kinase 5): acts upstream of or within, IDA PMID:18054859; IMP PMID:18054859 | involved in, ISO
- Gsk3b (glycogen synthase kinase 3 beta): acts upstream of or within, IDA PMID:17986005; IDA (has input Ror2) PMID:17986005; ISO | involved in, IDA PMID:20123978
- Camk2b (calcium/calmodulin-dependent protein kinase II, beta): acts upstream of or within, IDA PMID:19332541
- Rps6kb1 (ribosomal protein S6 kinase B1): involved in, IMP PMID:28178239; ISO
- Ilk (integrin linked kinase): acts upstream of or within, IMP (occurs in sciatic nerve) PMID:19349584
- Dclk2 (doublecortin-like kinase 2): acts upstream of or within, IDA PMID:16684769
- Brsk2 (BR serine/threonine kinase 2): acts upstream of or within, IDA PMID:20026642
- Morc3 (microrchidia 3): acts upstream of or within, ISO PMID:17332504
- Prkx (protein kinase, X-linked): involved in, ISS
- Clk1 (CDC-like kinase 1): acts upstream of or within, IDA PMID:1825055; IDA PMID:1986248
- Ttbk2 (tau tubulin kinase 2): acts upstream of or within, IDA PMID:11257498 | involved in, ISS; ISO
- Hipk4 (homeodomain interacting protein kinase 4): acts upstream of or within, IDA (has input Trp53) PMID:18022393
- Mapk14 (mitogen-activated protein kinase 14): acts upstream of or within, IDA PMID:18347059
- Grk2 (G protein-coupled receptor kinase 2): acts upstream of or within, IDA PMID:17544362
- Camk2d (calcium/calmodulin-dependent protein kinase II, delta): acts upstream of or within, IDA PMID:20877009
- Ttk (Ttk protein kinase): acts upstream of or within, IDA PMID:1375325
- Mtor (mechanistic target of rapamycin kinase): acts upstream of or within, IMP PMID:18347059
- Blvra (biliverdin reductase A): acts upstream of or within, IMP (has input Gsk3b) PMID:27738106
- Ikbkb (inhibitor of kappaB kinase beta): involved in, IDA PMID:25326420; ISO
- Slc1a1 (solute carrier family 1 (neuronal/epithelial high affinity glutamate transporter, system Xag), member 1): acts upstream of or within, IMP (has input Gria1) PMID:24412196
- Prkdc (protein kinase, DNA activated, catalytic polypeptide): acts upstream of or within, ISO | involved in, ISS; ISO
- Camk2a (calcium/calmodulin-dependent protein kinase II alpha): acts upstream of or within, IMP (occurs in heart; has input Mcu) PMID:23051746 | involved in, ISO
- Epo (erythropoietin): involved in, IDA PMID:21095239
- Hipk3 (homeodomain interacting protein kinase 3): involved in, IDA PMID:11034606
- Csnk2a1 (casein kinase 2, alpha 1 polypeptide): involved in, ISO (has input Telo2; has input Tti1) PMID:24657168
- Bcl2 (B cell leukemia/lymphoma 2): acts upstream of or within, IDA PMID:14660795
- Akt3 (Akt serine/threonine kinase 3): acts upstream of or within, ISO PMID:10092583
- Map3k12 (mitogen-activated protein kinase kinase kinase 12): involved in, IDA PMID:7983011
- Rps6ka2 (ribosomal protein S6 kinase A2): acts upstream of or within, IDA (occurs in fibroblast) PMID:7508917
- Mapk8 (mitogen-activated protein kinase 8): acts upstream of or within, IDA (has input PR:000049783; has output PR:000049782) PMID:24889144 | involved in, ISS; ISO
- Myo3a (myosin IIIA): acts upstream of or within, IDA PMID:21895655
- Dyrk1a: involved in, IDA PMID:20123978; ISO
- Prkaca (protein kinase, cAMP dependent, catalytic, alpha): acts upstream of or within, IDA PMID:7905001 | involved in, ISO
- Brsk1 (BR serine/threonine kinase 1): acts upstream of or within, ISO
- Mapk7 (mitogen-activated protein kinase 7): acts upstream of or within, IDA PMID:18347059
- Dclk1 (doublecortin-like kinase 1): acts upstream of or within, IDA PMID:16684769
- Akt1 (Akt serine/threonine kinase 1): acts upstream of or within, IDA PMID:16513828 | involved in, ISO
- Chek2 (checkpoint kinase 2): acts upstream of or within, IDA PMID:10710310 | involved in, ISO

Genes annotated directly: involved in, ISO (23):
- Cdk2 (cyclin dependent kinase 2)
- Stk39 (serine/threonine kinase 39)
- Pdk2 (pyruvate dehydrogenase kinase, isoenzyme 2)
- Hk1 (hexokinase 1)
- Stk4 (serine/threonine kinase 4)
- Mknk1 (MAP kinase-interacting serine/threonine kinase 1)
- Nek6 (NIMA (never in mitosis gene a)-related expressed kinase 6)
- Sgk1 (serum/glucocorticoid regulated kinase 1)
- Lmtk2 (lemur tyrosine kinase 2)
- Aurka (aurora kinase A)
- Srpk2 (serine/arginine-rich protein specific kinase 2)
- Mapk3 (mitogen-activated protein kinase 3)
- Tgfbr1 (transforming growth factor, beta receptor I)
- Map3k10 (mitogen-activated protein kinase kinase kinase 10)
- Cdk5r1 (cyclin dependent kinase 5, regulatory subunit 1)
- Pdk1 (pyruvate dehydrogenase kinase, isoenzyme 1)
- Prkcz (protein kinase C, zeta)
- Rock1 (Rho-associated coiled-coil containing protein kinase 1)
- Smg1 (SMG1 nonsense mediated mRNA decay associated PI3K related kinase)
- Tlk2 (tousled-like kinase 2 (Arabidopsis))
- Hipk2 (homeodomain interacting protein kinase 2)
- Map3k1 (mitogen-activated protein kinase kinase kinase 1)
- Sbk1 (SH3-binding kinase 1)

Genes annotated directly: involved in, ISS; ISO (8):
- Cdk1 (cyclin dependent kinase 1)
- Map4k1 (mitogen-activated protein kinase kinase kinase kinase 1)
- Pck1 (phosphoenolpyruvate carboxykinase 1, cytosolic)
- Pdk3 (pyruvate dehydrogenase kinase, isoenzyme 3)
- Prkcd (protein kinase C, delta)
- Tbk1 (TANK-binding kinase 1)
- Uhmk1 (U2AF homology motif (UHM) kinase 1)
- Ulk1 (unc-51 like kinase 1)

Further genes annotated to more specific terms (9):
- Atm (ataxia telangiectasia mutated)
- Fam3c (FAM3 metabolism regulating signaling molecule C)
- Map2k2 (mitogen-activated protein kinase kinase 2)
- Ripk1 (receptor (TNFRSF)-interacting serine-threonine kinase 1)
- Prkg2 (protein kinase, cGMP-dependent, type II)
- Pikfyve (phosphoinositide kinase, FYVE type zinc finger containing)
- Prkca (protein kinase C, alpha)
- Il24 (interleukin 24)
- Mir301 (microRNA 301)

GO term: peptidyl-serine phosphorylation
The phosphorylation of peptidyl-serine to form peptidyl-O-phospho-L-serine.
Identifier: GO:0018105
Parent terms: is a protein phosphorylation
Child terms with annotated genes: peptidyl-serine autophosphorylation (6); serine phosphorylation of STAT protein (5)
